# CDC5L

Organism: Homo sapiens
Source: Enrichr library BioPlex 2017
Set type: proteins that physically interact with the named protein or belong to its complex
Resource: http://bioplex.hms.harvard.edu/

Genes (14):
- WDR83 (WD repeat domain 83)
- CSNK2A2 (casein kinase 2 alpha 2)
- PRPF19 (pre-mRNA processing factor 19)
- SNRPE (small nuclear ribonucleoprotein polypeptide E)
- KIAA1143 (KIAA1143)
- SYF2 (SYF2 pre-mRNA splicing factor)
- PLRG1 (pleiotropic regulator 1)
- USB1 (U6 snRNA biogenesis phosphodiesterase 1)
- DVL3 (dishevelled segment polarity protein 3)
- CD44 (CD44 molecule (IN blood group))
- SNRNP70 (small nuclear ribonucleoprotein U1 subunit 70)
- ELAVL2 (ELAV like RNA binding protein 2)
- TSSC4 (tumor suppressing subtransferable candidate 4)
- YJU2 (YJU2 splicing factor homolog)
